ZNF212 (zinc finger protein 212)
Homo sapiens, ChEA3 tissue library, endocrine glands

Content: genes co-expressed with the factor in samples of this tissue

Co-expressed genes (300):
INPP5E, KHDC1, RPP21, ACOXL, PLPPR2, RP11-510I6.2, PRR7, ZNF576, RPL12P26, ATP8B5P, ISLR2, ADAM3A, AC005077.7, AC005740.3, CLSPN, C1orf146, HCN1, NCF4, RPL12P7, RPL31P50, ING2, RP11-465I4.3, PLPPR4, NPM3, EIF3EP2,
NPHS2, MALRD1, FAM27E3, NAGK, FAR2P3, EIF4BP2, NR2E1, DDX50P1, RP11-603K19.1, TECRP1, CEP112, RNF220, TRIM39, AARS2, PLAC9, CIBAR1P2, FAM86DP, SLC8B1, FARSB, CDYL, GCSH, CIART, PARP11, ZNF260, STOML1,
PARPBP, LZTS2, BST1, BRD4, CFAP206, ARFRP1, GALNTL5, RPL7P9, RP11-646D13.1, TNNT2, GSG1, UGT1A1, PCDHGA5, AJUBA, HEATR5B, RPL10P3, AGMO, RP11-169L17.3, GPATCH11, RNF121, ZC3H12D, FANCC, PDSS2, KIAA1210, NALCN,
SLIRP-OT1, FBXW12, CATSPERB, TMEM119, FAM227B, IGFLR1, BCORP1, FCN1, CCL15, C12orf43, STRN, PAEP, TECR, GS1-184P14.2, GCSHP5, MNS1, KCNAB3, ZNF540, RPL34P31, ANKS3, AC013262.1, POLR1D, TENT4B, MECR, CD27,
WFDC8, MARCHF9, HAX1, PACS2, NR1I3, SPATA32, MICB, KLF8, RP11-805L22.2, TRMT2B, LRRIQ1, FBXO8, ARLN, ITGAD, NOL9, SLC68A1, TTLL9, MS4A7, APBA2, SLC9A4, RPL12P1, LYPD3, SFXN1, MED22, MTMR14,
CTSO, RP11-77I22.4, RHOXF2, CMBL, GNG7, ZNF157, TJP1, CREG2, PFAS, ACSM2B, BRIP1, THAP9, HACD1, KLHDC8B, RPH3A, PLA2G4E, LHX9, NDUFA10, ISG20, SPTLC1, HSD17B7, LIN28B, AC007679.1, NUDT21, RP11-621K7.1,
SLC35F1, SPECC1L-ADORA2A, DTD1, NME6, NTAN1, SLC36A3, QPCTL, TYW2, FASTKD1, WDR59, GPR82, RRP36, MIDEAS, CDH7, SRSF8, CSF3R, MTMR10, DTD2, TTC34, SRARP, ZNF880, HACE1, NCAPH2, MRPL3, AC009237.8,
SNX11, PPIAP11, FBXL12, CARD19, SUCLG1, RP11-153I24.5, KCNE3, PINLYP, DRC9, CENPBD2P, C20orf144, MKNK1, MARCKSL1P2, ANXA5, NUDT7, PLEKHS1, DNAH17, SPPL3, LETMD1, SSB, ATP1B2, FFAR2, PPP1R27, RNASEK, VWA5B1,
RPL34P27, INSYN1, RPL7P23, SLC25A32, LNX2, BTBD2, NIPAL1, CNTLN, IRAK1BP1, MTBP, CCDC141, RP11-449H3.3, ZNF385A, NUP43, ZNF253, UBE3D, TIMM44, ZSCAN25, AC136289.1, RP11-51O6.1, CYP2B6, PDZD7, TPP2, AACS, NAPG,
DYNLT3, CFAP299, CORO2A, DDIAS, ZNF500, ZNF724, SRD5A3, NSMCE1, ZNF8, CLVS1, CHCHD1, RP4-569D19.5, DGKB, ALKBH6, P2RX5-TAX1BP3, ADAM22, COX19, LETM2, ATP5MC2, UTP6, IQANK1, ACAN, DDX10, PDE6B, DHX37,
SKINT1L, PRKD1, SEMA6B, HVCN1, NBEAP1, LRAT, CYP8B1, UBAC2, GP2, TMEM233, SLC44A5, YWHAE, TTLL7, LRRC34, STK40, LRFN3, CASS4, SERAC1, ACTR10, DFFA, NIFKP4, RNASEK-C17orf49, HEATR3, ELAC2, RPL24,
DCLRE1C, EIF2AK2, MYO18A, RGS17, SLC35B4, SCRN3, CFAP36, PPID, ZCCHC9, MINAR2, SLC22A11, TMEM138, CTD-2192J16.17, WDR82, HSD17B1, AKAP10, EXPH5, TANGO2, SNAP29, ZNF268, RPL34, ZNF876P, IGF2BP3, RND2, FAM110B
